Gene set: PMC3152520-1479-5876-9-119-S2.XLS-Sheet1-FLT4 FLT4
Species: Homo sapiens
Database: Enrichr library Rummagene kinases
Study: PMC3152520
Set type: gene sets mined from supplementary tables of open-access papers
Resource: https://rummagene.com/

Genes (62):
- LMTK2 (lemur tail kinase 2)
- GABBR1 (gamma-aminobutyric acid type B receptor subunit 1)
- IKBKB (inhibitor of nuclear factor kappa B kinase subunit beta)
- FZD6 (frizzled class receptor 6)
- MTOR (mechanistic target of rapamycin kinase)
- LIMK1 (LIM domain kinase 1)
- MAPK14 (mitogen-activated protein kinase 14)
- GRK6 (G protein-coupled receptor kinase 6)
- FZD3 (frizzled class receptor 3)
- FZD2 (frizzled class receptor 2)
- GSK3A (glycogen synthase kinase 3 alpha)
- JAK3 (Janus kinase 3)
- LATS2 (large tumor suppressor kinase 2)
- TAF1D (TATA-box binding protein associated factor, RNA polymerase I subunit D)
- MAP3K9 (mitogen-activated protein kinase kinase kinase 9)
- MAP3K6 (mitogen-activated protein kinase kinase kinase 6)
- KRAS (KRas proto-oncogene, GTPase)
- MAP3K4 (mitogen-activated protein kinase kinase kinase 4)
- FZD10 (frizzled class receptor 10)
- MAPK11 (mitogen-activated protein kinase 11)
- INSR (insulin receptor)
- KDM4C (lysine demethylase 4C)
- MAPK10 (mitogen-activated protein kinase 10)
- MAPK1 (mitogen-activated protein kinase 1)
- ILK (integrin linked kinase)
- KDR (kinase insert domain receptor)
- KSR2 (kinase suppressor of ras 2)
- MAP3K1 (mitogen-activated protein kinase kinase kinase 1)
- HCK (HCK proto-oncogene, Src family tyrosine kinase)
- JAK1 (Janus kinase 1)
- LCK (LCK proto-oncogene, Src family tyrosine kinase)
- MAP2K4 (mitogen-activated protein kinase kinase 4)
- MAP2K7 (mitogen-activated protein kinase kinase 7)
- GSK3B (glycogen synthase kinase 3 beta)
- HRAS (HRas proto-oncogene, GTPase)
- LRRK2 (leucine rich repeat kinase 2)
- LYN (LYN proto-oncogene, Src family tyrosine kinase)
- FYN (FYN proto-oncogene, Src family tyrosine kinase)
- IGF1R (insulin like growth factor 1 receptor)
- KIT (KIT proto-oncogene, receptor tyrosine kinase)
- JAK2 (Janus kinase 2)
- GPNMB (glycoprotein nmb)
- MAP3K14 (mitogen-activated protein kinase kinase kinase 14)
- FZD8 (frizzled class receptor 8)
- FZD9 (frizzled class receptor 9)
- HUNK (hormonally up-regulated Neu-associated kinase)
- HNF1A (HNF1 homeobox A)
- LMTK3 (lemur tail kinase 3)
- HIF1A (hypoxia inducible factor 1 subunit alpha)
- FZD4 (frizzled class receptor 4)
- GNAS (GNAS complex locus)
- MAP4K4 (mitogen-activated protein kinase kinase kinase kinase 4)
- ITK (IL2 inducible T cell kinase)
- INSRR (insulin receptor related receptor)
- FRK (fyn related Src family tyrosine kinase)
- FZD5 (frizzled class receptor 5)
- MAP3K2 (mitogen-activated protein kinase kinase kinase 2)
- MAPK13 (mitogen-activated protein kinase 13)
- GATA1 (GATA binding protein 1)
- FZD1 (frizzled class receptor 1)
- IKBKE (inhibitor of nuclear factor kappa B kinase subunit epsilon)
- FZD7 (frizzled class receptor 7)
